# glycogen storage disease XII

Organism: Caenorhabditis elegans
Source: Alliance of Genome Resources disease annotations
Evidence codes: IEA electronic annotation

A glycogen storage disease that has material basis in homozygous mutation in the ALDOA gene which encodes fructose-1,6-bisphosphate aldolase A, on chromosome 16p11.

Associated genes (1):
- aldo-1 (Fructose-bisphosphate aldolase 1): implicated via orthology, IEA based on ALDOA (Hsa)

Identifier: DOID:0061287
Synonyms: ALDOA Deficiency; ALDOA-RELATED CONDITION; Aldolase A Deficiency; GSD12; GSD XII; Red Cell Aldolase Deficiency
Parent terms: is a autosomal recessive disease; is a glycogen storage disease
